Organism: Mus musculus
Source: MSigDB 2026.2.Mm, GO biological process

Members (150):
Adk, Pin1, Slc25a4, Tcap, Gata5, Nppb, Ar, Cers1, Mtpn, Mef2c, Ppp3ca, Ece1, Mrgprd, Stub1, Lmcd1, Gata6, Chaer1, Smad4, Gtf2ird1, Tnnc1, Tnni1, Tnfrsf1a, Cacna1s, Bmp4, Mir208b,
Glrx3, Edn1, Myh7, Igfbp5, Nol3, Aif1, P2rx4, Becn1, Klf15, Sirt1, Hand2, Jund, Hamp, G6pdx, Myoz2, Akap1, Smad1, Il10, Ppara, Prkag3, Errfi1, Nfatc1, Mlip, Selenon, Ccn4,
Ddx39b, Myh6, Kcnn4, Scn5a, Camk2d, Gsk3b, Twf1, Gatm, Actn3, Yy1, Jarid2, Rock2, Dag1, Cflar, Camta2, Lmna, Rock1, Igf1, Myoc, Cyba, Srl, Hey2, Foxp1, Notch1, Foxo3,
Smad3, Nr4a3, Rbm10, Fdps, Ezh2, Parp2, Adrb1, Gsn, Pak1, Gata4, Akap6, Myoz1, Acacb, Casq1, Parp1, Ptk2, Trim63, Bmp10, Rgs4, Hamp2, Cmya5, Adra1a, Pde9a, Zfp418, Myod1,
Rgs2, Slc9a1, Ctdp1, Adra1b, Trpc3, Il10ra, Mymk, Nos3, Gtf2ird2, Cav3, Pde5a, Klf4, Dmd, Gsk3a, Myocd, Ep300, Nfatc3, Asb2, Mstn, Tomm70a, Oga, Pparg, Hdac4, Nr3c1, Agt,
Trip10, Cdk9, Bmp2, Tead1, Atp2b4, Mtor, Foxo1, G6pd2, Tnnt1, Atp2a2, Mrtfa, Pi16, Tbce, Pin1rt1, Prkca, Myoz3, Nppa, Myog, Gtf2i, Kdm4a, Tnfrsf1b, Mef2a, Fbxo32, Inpp5f, Adcy10

Gene list: GOBP_MUSCLE_ADAPTATION
muscle adaptation
Exact source: GO:0043500
